Organism: Homo sapiens
Source: ChEA3 tissue library, circulatory
Content: genes co-expressed with the factor in samples of this tissue

Co-expressed genes (300):
CAPN15, STRN4, ZC3H3, CACTIN, ZNF598, CLASRP, LRSAM1, ZNF696, EPHA2, AOC2, KCTD13, AP3D1, ZNF628, IRF2BP1, FBRS, XAB2, AP5Z1, PPAN-P2RY11, UNC93B1, ARHGAP39, OGFR, SNAPC4, ZNF512B, RAPGEFL1, GET4,
ZNF319, PLEKHM2, RNF31, GMEB2, GAK, NCOR2, HGS, GTPBP1, ZNF777, CEP170B, NLGN3, RBCK1, GDF15, SUPT5H, ZNF205, TBKBP1, RPTOR, RHBDD3, OVGP1, TICAM1, SHFL, PARP10, PTPN23, ZNF335, VPS37C,
SHISA5, CDC42EP1, PYY2, HGFAC, ZFP41, GRINA, PRICKLE3, KMT2B, ZNF653, PPP6R1, BCAN, TSSK5P, CSNK1D, RELA, CRTC2, ANO7L1, STX1A, ATP13A1, HDAC10, ZYX, PISD, AMH, CLCN7, SETD1A, ZNF574,
SART1, SCAF1, FRS3, TBC1D10B, CBARP, DENND4B, LRRC14, KLF16, SLC25A28, MED15, SYMPK, ATG2A, INTS5, HIRA, ZNF837, AXIN1, CLDN15, WDR81, SBNO2, PML, ZNF865, UPF1, RAI1, PRKD2, HPX,
LTB4R2, SCRIB, ZNF385A, FBXL14, AC068134.10, PWWP2B, SGTA, ASB6, NDOR1, CNOT3, ZNF768, INPP5E, DHX37, NAPA, GPN2, LRCH4, ZNF425, RIPOR1, KLHL26, PLCH2, TPRN, ZNF787, ZNF282, AC005077.14, APC2,
MGRN1, SLC5A11, AP5B1, ATXN2L, TMCO4, UBE2J2, INF2, SLC9A5, DHX34, ARMC5, CIZ1, UNC5CL, DGCR8, SPPL2B, MYBBP1A, AKAP17A, RP11-250H24.2, CHKB-CPT1B, SQSTM1, RP11-330H6.5, C17orf100, ZSWIM9, MTSS2, MAP3K10, CFAP410,
IL4I1, C19orf47, DHX58, BAHD1, TAB1, NPHP4, TMEM86B, PIEZO1, SRC, MED16, TECTA, BRPF1, ARHGAP23, ARTN, CHERP, PNPLA2, PPP1R37, SIN3B, ZFPM1, REPIN1, FBXO17, PPP1R3F, PHRF1, SURF6, GPSM1,
SIRT6, CTDP1, MIER2, POLRMT, NHLH1, AMIGO3, TEPSIN, REXO1, CLUH, FOXO3B, ARL8A, GNG3, HSF1, HELZ2, MTCH1, ZBTB48, USP36, TSNARE1, AGRN, CCDC85B, MBD1, TSC2, ANAPC2, ESRRA, ARHGEF1,
SLC66A1, ZNF296, TADA2B, WDR24, ZC3H18, ZSWIM8, SOX15, ADPRS, ZNF213, RP4-583P15.15, CCDC154, INTS1, METTL25B, SLC12A7, BRPF3, AKAP8L, FLYWCH1, GABRR2, KPTN, TTLL11, BAHCC1, NOC4L, PKN1, USP19, DOHH,
CCDC137, DAGLA, GIT1, HPS1, UBQLN4, PEX14, FHIP2B, CMTR1, ANKRD24, ULK3, MAPK7, SCAMP4, IRF7, RARA, NEURL4, TRMT1, GTF2F1, VPS9D1, SUPT6H, ZNF783, DDX51, PELP1, PTBP1, CCDC97, OSGIN1,
RNF123, REXO4, CRAMP1, NPLOC4, TRMT61A, DMPK, ZBTB42, GOLGA8H, COL11A2, PPP1R12C, UCN, TOLLIP, PRCC, ZNF707, TOP3B, ZNF408, ORAI1, KLHL29, TMEM259, ESS2, ACR, KRTAP5-2, RNF166, KIFC3, PATZ1,
FAM110A, CEP104, CCDC71, TRIM26, MIGA2, DAPK3, PEAR1, ELMO3, PRR22, CLDN6, DHX30, EHD1, GNB1L, NFKBIL1, TMIE, TFE3, PCNX3, TWNK, MED25, VPS37D, EGFL7, BRF1, MEN1, ALX3, PCGF2

Transcription factor: ZNF316 (zinc finger protein 316)
